Organism: Bos taurus
Source: Gene Ontology annotations
Aspect: cellular component
Evidence codes: IBA biological aspect of ancestor; IEA electronic annotation; ISS sequence or structural similarity

Genes annotated directly (3):
- GTF2H3: part of, IEA; IBA
- GTF2H5: part of, IEA; IBA
- ERCC3: part of, ISS; IEA

Genes annotated directly: part of, IEA (4):
- GTF2H1
- GTF2H2
- GTF2H4
- MNAT1 (MNAT1 component of CDK activating kinase)

GO term: transcription factor TFIIH core complex
The 7 subunit core of TFIIH that is a part of either the general transcription factor holo-TFIIH or the nucleotide-excision repair factor 3 complex. In S. cerevisiae/humans the complex is composed of: Ssl2/XPB, Tfb1/p62, Tfb2/p52, Ssl1/p44, Tfb4/p34, Tfb5/p8 and Rad3/XPD.
Identifier: GO:0000439
Synonyms: core TFIIH complex; SSL2-core TFIIH complex
Parent terms: is a RNA polymerase II transcription regulator complex
Child terms with annotated genes: core TFIIH complex portion of holo TFIIH complex (2)
